Organism: Homo sapiens
Source: Harmonizome dataset GO Molecular Function Annotations 2015
Set type: molecular function

Genes (6):
- LUC7L (LUC7 like)
- SON (SON DNA and RNA binding protein)
- SRSF1 (serine and arginine rich splicing factor 1)
- SRSF10 (serine and arginine rich splicing factor 10)
- SRSF12 (serine and arginine rich splicing factor 12)
- SRSF5 (serine and arginine rich splicing factor 5)

Gene set: rs domain binding
Interacting selectively and non-covalently with an RS domain of a protein; RS domains are usually highly phosphorylated and characterized by the presence of arginine (R)/serine (S) dipeptides. The RS domain promotes protein-protein interactions and directs subcellular localization and, in certain situations, nucleocytoplasmic shuttling of individual SR proteins. They also play a role in splicing. (Gene Ontology, GO_0050733)
Link: http://amigo.geneontology.org/amigo/term/GO:0050733
